GO term: CARD domain binding
Species: Drosophila melanogaster
Database: Gene Ontology annotations
Description: Binding to a CARD (N-terminal caspase recruitment) domain, a protein-protein interaction domain that belongs to the death domain-fold superfamily. These protein molecule families are similar in structure with each consisting of six or seven anti-parallel alpha-helices that form highly specific homophilic interactions between signaling partners. CARD exists in the N-terminal prodomains of several caspases and in apoptosis-regulatory proteins and mediates the assembly of CARD-containing proteins that participate in activation or suppression of CARD carrying members of the caspase family.
Identifier: GO:0050700
Parent terms: is a protein domain specific binding
Aspect: molecular function
Evidence codes: IPI physical interaction; ISM sequence model

Genes annotated directly (3):
- Fadd (Fas-associated death domain): enables, IPI with Dredd PMID:10934188
- Dronc (Death regulator Nedd2-like caspase): enables, ISM PMID:21220123
- Dark (Death-associated APAF1-related killer): enables, ISM PMID:21220123
